Organism: Canis lupus familiaris
Source: Gene Ontology annotations
Aspect: molecular function
Evidence codes: IEA electronic annotation

Genes annotated directly (1):
- CCDC51 (coiled-coil domain containing 51): enables, IEA

GO term: mitochondrial ATP-gated potassium channel activity
Enables the ATP-dependent diffusion of a potassium ion across the mitochondrial inner membrane.
Identifier: GO:0062156
Synonyms: mitochondrial potassium channel activity; mitoK-ATP activity
Parent terms: is a potassium channel activity; is a ATP-gated ion channel activity; is a ligand-gated monoatomic cation channel activity
